# Acquired Hypogammaglobulinemia

Organism: Homo sapiens
Source: DisGeNET, curated associations
Class: Disease or Syndrome

Associated genes (11):
- TNFRSF13B (TNF receptor superfamily member 13B): score 0.40; CTD; 0 papers
- ICOS (inducible T cell costimulator): score 0.37; CTD; 0 papers
- NFKB2 (nuclear factor kappa B subunit 2): score 0.34; CTD; 0 papers
- TNFRSF13C (TNF receptor superfamily member 13C): score 0.33; CTD; 0 papers
- CD19 (CD19 molecule): score 0.32; CTD; 1 papers
- NFKB1 (nuclear factor kappa B subunit 1): score 0.32; CTD; 0 papers
- IL21 (interleukin 21): score 0.32; CTD; 0 papers
- CR2 (complement C3d receptor 2): score 0.31; CTD; 0 papers
- IKZF1 (IKAROS family zinc finger 1): score 0.31; CTD; 0 papers
- MS4A1 (membrane spanning 4-domains A1): score 0.30; CTD; 0 papers
- CD81 (CD81 molecule): score 0.30; CTD; 0 papers

UMLS: C2936664
